Transcription factor: Nkx2-2 (NK2 homeobox 2)
Species: Mus musculus
Database: TFLink, small-scale evidence

Targets (5):
- Arx (aristaless related homeobox): chromatin immunoprecipitation assay, inferred by curator [GTRD, TRRUST]; PMID 22056672, 29087512, 27924024
- Fev (FEV transcription factor, ETS family member): inferred by curator [TRRUST]; PMID 29087512, 22013016
- Neurod1 (neurogenic differentiation 1): chromatin immunoprecipitation assay, inferred by curator [GTRD, TRRUST]; PMID 27924024, 29087512, 19759004
- Pdgfra (platelet derived growth factor receptor, alpha polypeptide): inferred by curator [TRRUST]; PMID 29087512, 24449836
- Pdx1 (pancreatic and duodenal homeobox 1): inferred by curator [TRRUST]; PMID 16147997, 29087512
